CSK (C-terminal Src kinase)
Homo sapiens, KEA3, Cheng.KSIN library

Content: kinase-substrate interactions compiled by Cheng and colleagues

Substrates (16):
- ABI2 (abl interactor 2)
- CTTN (cortactin)
- ETS1 (ETS proto-oncogene 1, transcription factor)
- FGR (FGR proto-oncogene, Src family tyrosine kinase)
- FYN (FYN proto-oncogene, Src family tyrosine kinase)
- GNA12 (G protein subunit alpha 12)
- LCK (LCK proto-oncogene, Src family tyrosine kinase)
- LYN (LYN proto-oncogene, Src family tyrosine kinase)
- MDM4 (MDM4 regulator of p53)
- MORF4L1 (mortality factor 4 like 1)
- MTA1 (metastasis associated 1)
- PRKACA (protein kinase cAMP-activated catalytic subunit alpha)
- PTPRC (protein tyrosine phosphatase receptor type C)
- RPA2 (replication protein A2)
- SRC (SRC proto-oncogene, non-receptor tyrosine kinase)
- YES1 (YES proto-oncogene 1, Src family tyrosine kinase)
